# alveoli adenoma

Organism: Homo sapiens
Source: Harmonizome dataset DISEASES Text-mining Gene-Disease Association Evidence Scores
Set type: disease
Association: gene-disease associations from automated text-mining of biomedical literature
Measurement: association by text-mining

Genes (13):
PROS2P, PROX1, TBP, SCGB1A1, NKX2-1, CD34, FLT1, KRT7, HBA1, F8, TP53, PCNA, HBA2
